GO term: hypothalamus development
Species: Canis lupus familiaris
Database: Gene Ontology annotations
Description: The progression of the hypothalamus region of the forebrain, from its initial formation to its mature state.
Identifier: GO:0021854
Parent terms: is a animal gross anatomical part developmental process; part of diencephalon development; part of limbic system development
Child terms with annotated genes: hypothalamus cell migration (5); hypothalamus cell differentiation (5)
Aspect: biological process
Evidence codes: IEA electronic annotation

Genes annotated directly (3):
- CTNNB1 (catenin beta 1): involved in, IEA
- NKX2-6 (NK2 homeobox 6): involved in, IEA
- UQCRQ (ubiquinol-cytochrome c reductase complex III subunit VII): involved in, IEA

Further genes annotated to more specific terms (6):
- FOXB1 (forkhead box B1)
- HAP1 (huntingtin associated protein 1)
- NDNF (neuron derived neurotrophic factor)
- NRP2 (neuropilin 2)
- PLXNA1 (plexin A1)
- SEMA3E (semaphorin 3E)
